Organism: Gallus gallus
Source: Gene Ontology annotations
Aspect: molecular function
Evidence codes: IEA electronic annotation

Genes annotated directly (1):
- INHBA (inhibin beta A subunit): enables, IEA

GO term: type II activin receptor binding
Binding to a type II activin receptor.
Identifier: GO:0070699
Parent terms: is a activin receptor binding
